bacterial meningitis
Saccharomyces cerevisiae S288C, Alliance of Genome Resources disease annotations

A meningitis that has material basis in a bacterial infection.

Identifier: DOID:9470
Synonyms: bacterial meningitides
Parent terms: is a Central Nervous System Bacterial Infections; is a meningitis
Evidence codes: IEA electronic annotation

Associated genes (1):
- CTS2 (putative chitinase): marker via orthology, IEA based on CHI3L1 (Hsa)
